Relations of Homo sapiens MAN2B1 in MSigDB transcription factor motif sets, through Pathway Commons

MAN2B1 has its expression controlled by PAX4; PPARA; REPIN1; SP1.